Total anosmia
Homo sapiens, Human Phenotype Ontology gene annotations

Inability to detect any qualitative olfactory sensation.

Identifier: HP:0010632
Parent terms: is a Anosmia

Genes with this phenotype in their diseases (1):
- PEX7 (peroxisomal biogenesis factor 7): peroxisome biogenesis disorder 9B (OMIM:614879, 1/1)
